# cellular response to biotic stimulus

Organism: Homo sapiens
Source: Harmonizome dataset GO Biological Process Annotations 2015
Set type: biological process

Any process that results in a change in state or activity of a cell (in terms of movement, secretion, enzyme production, gene expression, etc.) as a result of a biotic stimulus, a stimulus caused or produced by a living organism. (Gene Ontology, GO_0071216)

Genes (112):
ABCA1, ABL1, ACOD1, ADAM9, AICDA, ANKRD1, APAF1, ARG1, ASS1, ATG10, AXL, BTK, CACTIN, CAMP, CCDC47, CCL2, CCL20, CCR5, CD14, CD180, CD36, CD40, CD86, CDC73, CEBPE,
CMPK2, CSF2, CSF3, CTR9, CX3CR1, CXCL10, CXCL16, CXCL8, CYP11A1, CYP17A1, DAB2IP, DDIT3, EDNRB, EIF2AK3, EME1, FBH1, FZD5, GBP2, GFI1, GSK3B, GSTP1, HMGB2, HSPA5, ICAM1, IFNG,
IL10, IL12B, IL24, IL6, IRF8, LBP, LCN2, LILRB1, LITAF, MAPK14, MAPK8, MAPK9, MEF2C, MRC1, MUS81, NFKB1, NFKBIB, NFKBIL1, NLRP3, NOD2, NOS2, NR1D1, NR1H3, PAF1, PDE4B,
PDE4D, PLSCR3, PLSCR4, PYCARD, RARA, RELA, RIPK2, SELENOS, SERPINE1, SGMS1, SHPK, SIRT2, SLX4, SPON2, SRC, STAR, SYK, TIRAP, TLR1, TLR2, TLR4, TLR5, TLR6, TNFAIP3, TNFRSF1B,
TNFSF4, TNIP2, TNIP3, TP53, TRAF6, TREM2, TSPO, TXNIP, WFS1, WNT5A, XBP1, ZC3H12A

Link: http://amigo.geneontology.org/amigo/term/GO:0071216
